Set: FTH1
Species: Homo sapiens
Database: Enrichr library BioPlex 2017
Set type: proteins that physically interact with the named protein or belong to its complex
Resource: http://bioplex.hms.harvard.edu/

Genes (47):
A2ML1 ACP3 ALOX12B ASAH1 CALML3 CALML5 CAPNS2 CASP14 CPA4 CPM CRNN CST1 CST4 CST6 CTSV ECM1 FLG FTL GM2A HAL IGKC IL1RN IL37 IVL KLK10
KLK11 KLK5 KLK7 LUC7L2 ME1 NCCRP1 NCOA4 PLBD1 POF1B PPL RBP4 SDR16C5 SEMG1 SEMG2 SERPINA12 SERPINB3 SERPINB4 SERPINB7 TGM1 TGM3 TGM5 TREX2
